# erythrocyte maturation

Organism: Xenopus laevis
Source: Gene Ontology annotations
Aspect: biological process
Evidence codes: ISS sequence or structural similarity

A developmental process, independent of morphogenetic (shape) change, that is required for an erythrocyte to attain its fully functional state.

Genes annotated directly (2):
- nemp1.L (nuclear envelope integral membrane protein 1 L homeolog): acts upstream of or within, ISS
- nemp1.S (nuclear envelope integral membrane protein 1 S homeolog): acts upstream of or within, ISS

Identifier: GO:0043249
Synonyms: RBC maturation; red blood cell maturation
Parent terms: is a cell maturation; part of erythrocyte development
Child terms with annotated genes: enucleate erythrocyte maturation (2)
